# pyruvate decarboxylase deficiency

Organism: Homo sapiens
Source: Alliance of Genome Resources disease annotations
Evidence codes: IAGP association of genotype and phenotype; IEA electronic annotation

A carbohydrate metabolic disorder characterized by the buildup of lactic acid in the body and a variety of neurological problems and caused by a deficiency of one of the three enzymes in the pyruvate dehydrogenase complex.

Associated genes (5):
- DLAT (dihydrolipoamide S-acetyltransferase): implicated, IAGP | implicated via orthology, IEA based on dlat (Dre)
- PC (pyruvate carboxylase): implicated via orthology, IEA based on pyc-1 (Cel)
- PDHA1 (pyruvate dehydrogenase E1 subunit alpha 1): implicated, IAGP PMID:10679936; IAGP PMID:20002461; IAGP | implicated via orthology, IEA based on PDA1 (Sce), Pdha1 (Rno)
- PDHA2 (pyruvate dehydrogenase E1 subunit alpha 2): implicated via orthology, IEA based on PDA1 (Sce)
- PDHB (pyruvate dehydrogenase E1 subunit beta): implicated, IAGP PMID:15138885; IAGP

Associated genes: implicated, IAGP (4):
LIAS, PCK2, PDHX, PDP1

Identifier: DOID:3649
Synonyms: ataxia with lactic acidosis; ataxia with lactic acidosis I; deficiency of pyruvic dehydrogenase; intermittent ataxia with abnormal pyruvate metabolism; intermittent ataxia with pyruvate dehydrogenase deficiency; intermittent ataxia with pyruvate dehydrogenase, or decarboxylase deficiency
Parent terms: is a carbohydrate metabolic disorder; is a mitochondrial metabolism disease; is a Pyruvate Metabolism, Inborn Errors; is a Metabolic Brain Diseases, Inborn; is a X-Linked Intellectual Developmental Disorders
